SCC-9
Homo sapiens, Harmonizome dataset Sanger Dependency Map Cancer Cell Line Proteomics

cell line derived from Oral Cavity Carcinoma Tumour (Cell Model Passports, SIDM01080)

Link: https://cellmodelpassports.sanger.ac.uk/passports/SIDM01080
Set type: cell line
Association: gene-cell line associations by differential expression of genes across cell lines
Measurement: protein expression by mass spectrometry

Higher abundance (99):
AAMDC ACACA ALMS1 ANKHD1 ARHGEF39 ARL6IP6 ASL ATXN10 B4GALT5 C3 CCDC71L CHMP6 CMTM6 CSNK1A1 CTSB DAD1 DERL1 DHRS7 DSP EXD2 F2 GNA13 GNL1 GPKOW GSE1
GTF2H1 GTPBP3 HINT2 HNRNPUL2 HRAS ISG15 KDM4E KLC1 KRT1 KRT10 KRT9 KTN1 LAMA3 LAMB3 LAMC2 LEMD2 LGALS3BP LYN MAN2C1 MOGS MPRIP MRI1 MTX1 MYO1B MYO3B
NACC1 NUP107 NUP160 NUP205 NUP88 NUP93 NUP98 OAS1 P4HB PDE3A PIGO PKP3 PLCG1 PLEKHG3 PML PRIM2 PTPMT1 RDH11 RMND5A RPGRIP1L RRP8 SARDH SCRIB SEC61G SEH1L
SGTB SIGMAR1 SLC16A3 SLC3A2 SLC75A1 SLC7A5 SMS SOD2 SON SPECC1 STIM1 STOML2 STT3A SYNE2 SYNJ2BP TACSTD2 TAP2 TAPBP TFAP2A TIMM22 TMEM11 TMEM200A UAP1 XPO7

Lower abundance (98):
SRRT, PRDX6, XPOT, PDAP1, HSPA4, TRUB1, DYNLT1, TSSC4, PDE12, HECTD3, DYNLRB1, RBM26, SKIC2, COPS8, CCAR1, INIP, NECAP2, IMPDH1, CAPRIN1, TIAL1, FKBP3, RTCB, SRRM1, FUS, FUBP1,
PUF60, PSMA1, DPP3, CDC73, HEATR3, CPSF6, ZC3H4, HMGB1, ADRM1, TRIM23, CLINT1, SRSF11, EIF4H, SARNP, SNRPC, TRMT112, PSMA2, ANKRD2, TUBAL3, FARSA, PSMA7, EIF4B, PTPN23, COPS6, DDX17,
LINC00428, LOC100418640, CDK5RAP1, RPS27A, NOSIP, UBAP2L, EPS15L1, ACBD3, EXOC4, COPS4, PTGES3, BZW1, CRLF2, DDX46, SSB, DNMBP, RPS27L, RANBP3, ZNF207, QTRT1, PNKP, PSMC1, SLC4A1AP, CCDC124, MCM6,
PSMA4, BUB3, HAUS8, SF1, SNRNP70, SNX12, MED14, HNRNPK, DNAJB1, TTC1, SRSF6, ESD, RBM39, XYLT1, EIF3G, LOC646034, SNRPA, PFDN1, THOC3, EWSR1, PSMB7, SRSF3, KHSRP
